Organism: Homo sapiens
Source: Enrichr library Rare Diseases AutoRIF ARCHS4 Predictions
Set type: genes associated with a disease
Resource: https://amp.pharm.mssm.edu/geneshot/

Genes (200):
ABCD1, ACSL1, ADAM8, AMPD3, ANAPC2, ANXA11, AOAH, AP5B1, AP5Z1, APOBR, ARAP1, ARHGAP27, ARHGAP30, ARHGAP31, ARHGEF11, ARHGEF2, ARRB2, BCL3, C1QC, C5AR1, CCR1, CCR5, CD4, CD68, CEBPB,
CHMP4B, CHST15, CLCN7, CSF1R, CSK, CTDSP1, CTSD, CTSH, CTSS, CTSZ, CYBA, CYTH1, CYTH4, DHX58, DNM2, EFHD2, EHBP1L1, EHD1, ELF4, ELL, EMILIN2, EML3, FBRS, FCGRT, FGR,
FMNL1, FOSL2, FURIN, GAA, GAK, GBP2, GMIP, GNAI2, GPSM3, GRINA, GRK2, GRN, H6PD, HCK, HCLS1, HELZ2, HLA-A, HLA-B, HLA-E, ICAM1, IFNGR2, IGF2R, IL10RA, IL13RA1, IL17RA,
IL4R, IL6R, IRF5, ISY1-RAB43, ITGAX, ITM2B, KCNQ1, KHNYN, KLF13, LAMP1, LAPTM5, LGALS9, LILRB2, LILRB3, LILRB4, LITAF, LRP10, LYN, MAN2B1, MAP3K11, MAP3K3, MAPKAPK2, MGAT1, MINK1, MOB3C,
MPEG1, MVP, MYH9, MYO9B, NADK, NBEAL2, NCF1, NCF2, NFKB2, NINJ1, NLRC5, NOD2, NPL, NUCB1, OGFR, OSCAR, PACSIN2, PARP10, PFKFB3, PIK3AP1, PIK3R5, PILRA, PLCB2, PLEKHM2, PLEKHO1,
PLEKHO2, PLXND1, PNPLA6, PPP1R18, PPP1R9B, PRKCD, PSAP, PTK2B, RAB35, RAB5C, RAPGEF1, RELB, RHOG, RIN3, RIPK1, RNF19B, RPS6KA1, RXRA, SBNO2, SDF4, SECTM1, SEPTIN9, SH3BP1, SIGLEC1, SIGLEC9,
SIRPA, SLC15A3, SLC38A10, SLC43A2, SMAP2, SPI1, SQOR, STAT6, STK40, STX11, STXBP2, SUN2, TAP1, TBC1D2B, TCIRG1, TEP1, TFE3, TFEB, TGFB1, TGOLN2, THEMIS2, TICAM1, TLN1, TLR2, TLR8,
TMBIM1, TMEM127, TNFAIP2, TNFRSF14, TNFRSF1A, TNFRSF1B, TNIP1, TOM1, TPCN1, TPP1, TRIM25, TYK2, TYMP, UNC93B1, USF2, VASP, VSIR, WAS, WDR81, WDTC1, ZC3H12A, ZDHHC5, ZNF710, ZSWIM8, ZYX

Set: Degos disease
